# Chromosomal Instability MP:0008866

Organism: Mus musculus
Source: Enrichr library MGI Mammalian Phenotype Level 4 2024
Set type: genes associated with a phenotype
Resource: http://www.informatics.jax.org/

Genes (51):
- Foxn1 (forkhead box N1)
- Krt18 (keratin 18)
- H2ax (H2A.X variant histone)
- Ercc6l (excision repair cross-complementing rodent repair deficiency complementation group 6 like)
- Aicda (activation-induced cytidine deaminase)
- Mir155 (microRNA 155)
- Sgo1 (shugoshin 1)
- Fen1 (flap structure specific endonuclease 1)
- Xrcc2 (X-ray repair complementing 2)
- Mcm2 (minichromosome maintenance complex component 2)
- Asz1 (ankyrin repeat, SAM and basic leucine zipper domain containing 1)
- Oga (O-GlcNAcase)
- Lig4 (ligase IV, DNA, ATP-dependent)
- Lig1 (ligase I, DNA, ATP-dependent)
- Brip1 (BRCA1 interacting protein C-terminal helicase 1)
- Rnf168 (ring finger protein 168)
- Pinx1 (PIN2/TERF1 interacting, telomerase inhibitor 1)
- Mre11a (MRE11A homolog A, double strand break repair nuclease)
- Atad5 (ATPase family, AAA domain containing 5)
- Col1a1 (collagen, type I, alpha 1)
- Cda (cytidine deaminase)
- Klf14 (Kruppel-like transcription factor 14)
- Trp53 (transformation related protein 53)
- Usp24 (ubiquitin specific peptidase 24)
- Aurka (aurora kinase A)
- Trp53bp1 (transformation related protein 53 binding protein 1)
- Eef1a2 (eukaryotic translation elongation factor 1 alpha 2)
- Exo1 (exonuclease 1)
- Brca1 (breast cancer 1, early onset)
- Bub1 (BUB1, mitotic checkpoint serine/threonine kinase)
- TP63
- Rad18 (RAD18 E3 ubiquitin protein ligase)
- Cpap (centrosome assembly and centriole elongation protein)
- Mbd1 (methyl-CpG binding domain protein 1)
- Mcm4 (minichromosome maintenance complex component 4)
- Ctc1 (CTS telomere maintenance complex component 1)
- Mcm7 (minichromosome maintenance complex component 7)
- Mcm6 (minichromosome maintenance complex component 6)
- Cep135 (centrosomal protein 135)
- Nabp2 (nucleic acid binding protein 2)
- Pms2 (PMS1 homolog2, mismatch repair system component)
- Nbn (nibrin)
- Tert (telomerase reverse transcriptase)
- Atm (ataxia telangiectasia mutated)
- Pole4 (polymerase (DNA-directed), epsilon 4 (p12 subunit))
- Cdk12 (cyclin dependent kinase 12)
- Mcph1 (microcephaly, primary autosomal recessive 1)
- Nek7 (NIMA (never in mitosis gene a)-related expressed kinase 7)
- Polb (polymerase (DNA directed), beta)
- Brca2 (breast cancer 2, early onset)
- Mcm3 (minichromosome maintenance complex component 3)
